# IFNA21

Organism: Homo sapiens
Source: Enrichr library BioPlex 2017
Set type: proteins that physically interact with the named protein or belong to its complex
Resource: http://bioplex.hms.harvard.edu/

Genes (26):
- ADAMTS1 (ADAM metallopeptidase with thrombospondin type 1 motif 1)
- ATP11B (ATPase phospholipid transporting 11B (putative))
- CD109 (CD109 molecule)
- COL4A2 (collagen type IV alpha 2 chain)
- EMC3 (ER membrane protein complex subunit 3)
- EMC4 (ER membrane protein complex subunit 4)
- EMC7 (ER membrane protein complex subunit 7)
- FAM228A (family with sequence similarity 228 member A)
- HCCS (holocytochrome c synthase)
- IFI44 (interferon induced protein 44)
- IFI44L (interferon induced protein 44 like)
- IFIT1 (interferon induced protein with tetratricopeptide repeats 1)
- IFIT3 (interferon induced protein with tetratricopeptide repeats 3)
- IFNA1 (interferon alpha 1)
- IFNA13 (interferon alpha 13)
- IFNA14 (interferon alpha 14)
- IFNA4 (interferon alpha 4)
- IFNA6 (interferon alpha 6)
- ISG15 (ISG15 ubiquitin like modifier)
- LRFN1 (leucine rich repeat and fibronectin type III domain containing 1)
- MSRB3 (methionine sulfoxide reductase B3)
- NDST2 (N-deacetylase and N-sulfotransferase 2)
- PCYOX1L (prenylcysteine oxidase 1 like)
- REEP5 (receptor accessory protein 5)
- SUMF1 (sulfatase modifying factor 1)
- UBR3 (ubiquitin protein ligase E3 component n-recognin 3)
